alphav-beta3 integrin-IGF-1-IGF1R complex (GO:0035867)
Rattus norvegicus, miEAA, GO Annotations indirect mature

microRNAs (4):
- rno-miR-1-3p
- rno-miR-206-3p
- rno-miR-320-3p
- rno-miR-378a-3p
